PFOCR Pathways 2023
Organism: Homo sapiens
Source: Enrichr
Each entry lists genes read from a pathway figure of a published paper.

PMC3986830 F1: LATS2, LATS1, FBXW7, CDK4, E2F1, CDK2, DYRK1A, FOXM1
PMC6547527 F8: DLG1, PIK3CB, BAD, SNAI2, MAPK1, ITGA6, TNFSF10, SAV1
PMC6547588 F5: PICALM, CD2AP, ABCB1, ABCB1A, LRP1, RAC1, APOE
PMC3989450 F3: SFRP4, SFRP2, WNT3A, WNT5A, WNT1, SFRP1
PMC3432834 F2: RELA, CD40, LTBR, TRAF6, TRAF3, TRAF2, RELB
PMC6548990 F3: TRAF1, TRAF3, TRAF2, TAB2, RELB
PMC6549003 F6: LEF1, FRZB, FZD4, APC, E2F1
PMC6549079 F5: SMAD3, BRD2, HDAC4, SMAD4, KRAS, TCF4, RUNX3
PMC5283711 F1: NRAS, RET, PTEN, BRAF, GRB2, MTOR
PMC6554677 F1: CD86, APC, CD80, CD28, CTLA4
PMC6557020 F2: ROBO3, GSK3B, MMP2, SLIT2, MMP9, ROBO2
PMC2528242 F1: JUN, STAT3, FOS, TNF, CD36
PMC3399249 F2: STAT1, STAT3, FOS, TYK2, PGD, JAK1
PMC6558396 F1: PATJ, WBP2, ZYX, SCRIB, IGL
PMC6558407 F2: IRS1, RHEB, IGF1, TSC2, TSC1, PDK1, MTOR
PMC6558407 F5: IRS1, IGF1, MTOR, ATG5, ATG12
PMC7864737 F4: FLCN, RHEB, PTEN, EIF4E, DEPTOR, MTOR
PMC3145575 F3: DAP, TRA, IFNG, TGFA, INA, MTOR, NLK
PMC1782267 F1: SMAD3, SMAD2, SMAD4, SMAD7, SMAD6
PMC3870464 F2: ACE2, INS2, TF, TRF, ARAP1, INS, CCR4
PMC5558095 F7: NRP2, SHH, SMO, GLI1, ABCG2, VEGFA
PMC6562438 F1: SMO, VEGFC, VEGFD, MTOR, VEGFA, CD44, VEGFB
PMC6562585 F4: LATS2, ITGB1, LATS1, MOB1B, SRC, WBP2, TAFAZZIN, MOB1A
PMC6562634 F2: LATS2, LATS1, MST1, NF2, SAV1
PMC6562674 F1: SMO, SUFU, PTCH1, GLI2, GLI1, GLI3
PMC6562762 F8: SELENBP2, SELENOP, GPX4, SELENOW, SELENOF, SELENBP1
PMC7927668 F5: MOS, TH, PTEN, RNF152, MIOS
PMC7493839 F3: IL21, LAG3, FAS, CTLA4, B2M
PMC6563036 F2: MLST8, PTEN, TSC2, TSC1, RICTOR, PDK1, DEPTOR
PMC6563036 F3: MLST8, PTEN, TSC2, TSC1, RICTOR, PDK1, DEPTOR
PMC6563119 F4: IL6, CD4, APC, TAFAZZIN, MST1, IFNG, FOXP3
PMC6563521 F5: ARC, POMP, IFNG, RPA2, RPA3
PMC7859453 F1: EGF, NF2, MPL, AREG, AJUBA, EREG
PMC6566291 F1: SMAD3, SMAD2, ACE, SMAD4, TGFBR1
PMC6566669 F1: JUND, MAX, TAB2, GRB2, ELK1, CDC42, RAF1
PMC3930409 F10: CXCL8, EGF, CXCR2, EGFR, CXCL5
PMC6567055 F1: CCL12, CCL22, CSF1, SIRPA, CCL2, CD47, ICAM1
PMC6567082 F1: BCL2, BAX, CDC25A, CDC25B, CDC25C
PMC6567518 F8: TGFB1, SMAD3, DSP, SMAD2, SMAD4, DMP1, LTBP1
PMC6567800 F7: GSK3B, FGF21, RAC1, GHRL, TLR4
